Organism: Homo sapiens
Source: DisGeNET, all sources
Class: Disease or Syndrome

Score below 0.1, mostly text-mined (252):
GPT, IL10, IFNA1, IFNA13, TNF, IL1B, IL6, MBL2, ATAD1, TLR4, CRP, IFNG, S100A8, TLR2, NLRP3, ALB, GLUD1, CXCL10, LPL, MPO, MSMB, MST1, MYD88, PTPN11, TCN1,
TP53, UGDH, H6PD, CRYL1, TMPRSS13, LMLN, AFP, ARG1, BRCA1, CACNA1B, CD14, CCR5, DEFB4A, EXT1, IFNA2, IFNB1, IL2, CXCL8, IL17A, KLRC2, MMP1, CCL2, PMEL, STIL, UBE2B,
PDLIM7, IVNS1ABP, TLR9, SMOX, LXN, IL33, BMPER, COPD, LINC01194, MIR146A, DEFB4B, NAT2, ABCA1, ACTB, AGRP, AHR, AKT1, AMBP, ANXA6, AZU1, BCL2, OPN1SW, CFB, BMP1, CAV2,
CD33, CD38, ENTPD1, CEACAM5, CEACAM3, CEACAM7, CHAT, CHML, COX8A, CRH, CTAA1, CYP2B6, CYP3A4, CYP26A1, DAPK1, DECR1, DHCR7, DHFR, DPP4, E2F1, EGR1, ELANE, ELAVL1, EPHA3, EPRS1,
F8, F12, FCGR3A, FCGR3B, FGF2, FGF9, FLNA, GAPDH, CBLIF, GJA1, GLB1, GRN, CXCL1, HDLBP, CFH, HLA-B, HLA-DQB1, HLA-G, HMOX1, FOXA2, HSPA4, IFNA4, IFNAR2, IL1A, IL4,
IL15, IL18, IRF3, ITGA2B, ITPA, KLKB1, KIF22, LNPEP, LTF, LYZ, MBP, CXCL9, MMP9, MUC2, NDUFS3, NFE2L2, NFKB1, GNE, OAS1, SERPINE1, PCNA, PF4, SLC25A3, SERPINA1, SERPINB6,
SERPINB9, PIK3CA, PIK3CB, PIK3CD, PIK3CG, PPARG, PRCP, MAP2K1, EIF2AK2, PSEN1, PSG2, PSMB8, PTPN2, RAD51, RAG1, RTN2, SCD, CCL5, CXCL11, CXCL12, SMARCB1, SNAP25, SOAT1, ST13, ST14,
STXBP1, SULT2A1, TAP1, PRDX2, TGFB1, TGM3, TIMP4, TLR3, TPI1, TPO, HSP90B1, UTRN, ZAP70, CXCR4, SLBP, NR4A3, BCAR3, DENR, TNFSF10, PROM1, ARTN, FCGR2C, IL33R, HACD1, IL32,
CD163, PPIG, GDF15, TP53I3, APOBEC3B, STAM2, TRIM22, TACC3, CAP1, SORBS1, C1QL1, METAP2, NT5C2, BRD4, SEC14L2, SUMF2, PARS2, IL17C, PRSS50, RMC1, OBP2A, ERVW-1, IL22, MBL3P, NTM,
HEBP1, IER3IP1, RHOF, PGPEP1, HAMP, SRR, ERVK-6, MRPL41, RNF34, DNAJC5, UBASH3B, TSLP, HPS4, TRIM69, TICAM1, NLRP6, IFNL3, VN1R2, VN1R4, VN1R5, TREML1, MIR20B, KLKP1, CCR2, TRAP,
AD12, ERVK-20

Disease: Coinfection
UMLS: C0275524
